Organism: Candidozyma auris
Source: Gene Ontology annotations
Aspect: biological process
Evidence codes: IEA electronic annotation

Genes annotated directly (1):
- B9J08_002675: acts upstream of or within, IEA

GO term: removal of RNA primer involved in mitotic DNA replication
Any DNA replication, removal of RNA primer that is involved in mitotic cell cycle DNA replication.
Identifier: GO:1903469
Synonyms: DNA replication, removal of RNA primer involved in DNA replication involved in S phase involved in mitotic cell cycle; DNA replication, removal of RNA primer involved in DNA replication involved in S-phase involved in mitotic cell cycle; DNA replication, removal of RNA primer involved in mitotic nuclear cell cycle DNA replication; Okazaki initiator RNA removal involved in DNA replication involved in S phase involved in mitotic cell cycle; Okazaki initiator RNA removal involved in DNA replication involved in S-phase involved in mitotic cell cycle; Okazaki initiator RNA removal involved in mitotic cell cycle DNA replication
Parent terms: is a DNA replication, removal of RNA primer; is a mitotic cell cycle process; part of mitotic DNA replication
